positive regulation of bone development
Mus musculus, Gene Ontology annotations

Any process that activates or increases the frequency, rate or extent of bone development.

Identifier: GO:1903012
Synonyms: up regulation of bone development; up-regulation of bone development; upregulation of bone development
Parent terms: is a positive regulation of developmental process; is a positive regulation of multicellular organismal process; is a regulation of bone development
Regulates: positively regulates bone development
Aspect: biological process
Evidence codes: IMP mutant phenotype; ISO sequence orthology; ISS sequence or structural similarity

Genes annotated directly (3):
- Tapt1 (transmembrane anterior posterior transformation 1): involved in, ISS
- Ghrl (ghrelin): involved in, ISO
- Tmem119 (transmembrane protein 119): involved in, IMP PMID:26207632
